Organism: Homo sapiens
Source: ChIP-Atlas target genes
Method: ChIP-seq peaks within 1 kb of the transcription start site, averaged over public experiments; at most 1,000 genes are listed

Genes ranked by mean peak score (25):
MED16, GSTA4, TMEM259, MTRNR2L2, CCDC107, MTRNR2L8, RGPD2, RGPD1, MTRNR2L9, MTRNR2L10, PARP2, MTRNR2L6, CYP4F11, MTRNR2L3, MTRNR2L1, ZFP36L1, SACM1L, NDUFS7, CFAP418, BCAR3, RPS29, NUP214, PRMT5, RAB11A, WDR74

Factor: BRF2 (BRF2 general transcription factor IIIB subunit)
